ZNF23 (zinc finger protein 23)
Homo sapiens, ChEA3 tissue library, innate immunity

Content: genes co-expressed with the factor in samples of this tissue

Co-expressed genes (300):
GNAZ, KLHL23, PAIP2B, SHANK2, PTPN21, IFT81, OBI1, RAD17, NAPB, SYBU, GSPT2, KIF3A, GAREM1, DZIP3, HSF2, TMEM25, GOLGA2P10, KIF21A, CASK, FNBP1L, CASC3, ZFYVE9, POU4F1, CTNND2, ERC2,
RBFOX2, MYT1L, RCOR2, HLTF, PPFIA2, KIAA1549, ADCYAP1R1, MDGA2, KCTD3, CBX1, MAGI3, TCAF1, RAB3C, NMNAT2, OGA, PNMA2, NEUROD6, TUBB2B, ABI2, ARK2C, IRX2, WNK3, CNTN4, KIAA0408, RUNX1T1,
DHX40, EFCAB7, SCHIP1, ANKRD46, NOVA1, DCX, SOX11, ZIC1, NEO1, RP3-403A15.5, TMEM178B, TMEM35A, EBF2, HTATSF1, ENO2, CHL1, NOL4, DPP10, CELSR3, TMTC4, SNAP91, KIF5C, ENOX1, MAP2, ZNF608,
MAP9, TTC3, CACNA2D1, MAP6, ELAVL2, HSDL1, SOBP, FBXO11, ADGRB3, BNIP3, CADPS, DLG2, PFN2, RBFOX1, KDM1A, MAPK10, EBF3, CBY1, FGF11, RGMB, HMGN1, SCN3B, PAK3, TMEFF1, NAP1L1,
NRXN1, FAM171A1, LRATD1, GRIA4, MAGI1, CEP290, EN1, GPM6B, GRIA2, ST8SIA1, ROBO2, GRIA3, EGLN1, FHL1, GNG2, NUDT11, SEMA6A, NR2F2, MORN4, NFIA, PPP1R3C, ANK2, FEZ1, WNT7A, CASD1,
NTM, GRIN2B, SCD5, NREP, SYT16, ZNF536, ZNF74, DPYSL3, SHC3, AGAP1, DCLK1, SS18, SPTBN1, B3GALNT1, CDK14, BCL11B, ZNF606, RCN2, KAZN, PEG3, CASTOR3P, CD24, STOX2, SV2A, NPAS3,
SLC17A6, MYO5B, CNTN1, CRMP1, CXADR, TUB, ATAD1, FRRS1L, KCNQ3, USP22, NFIB, DZIP1, SMC3, DACH1, KIF5A, PTPRD, IRX1, NADK2, MSL1, MYH10, PKIA, CTNNA2, VANGL2, PDZRN3, NSG2,
PCP4L1, ASXL3, PTPN11, ADGRA3, DDAH1, POU3F3, NAP1L3, RP11-382A20.3, PPP2R2B, RFX4, DCLK2, KBTBD7, PGAP1, ZNF711, TRIM2, PAX3, ARFGEF3, SOX9, WNT3, SLC25A4, KCNQ2, MATR3, ARHGAP21, GPRASP1, GRIA1,
ROBO1, CSMD2, MAP1B, RFTN2, REEP1, KIAA1549L, ZNF532, PAK5, ADGRL3, TERF2IP, SLC35F1, MAGED4B, NRG3, NDRG4, ACSS3, FLRT3, SCAMP1, ELAVL4, CPLX2, CSRNP3, RUFY3, CDH2, RUNDC3B, SCN3A, GPC2,
MTURN, NCAN, IL17RD, MYEF2, WNK2, CACNG8, POU3F2, CFDP1, ZIC3, GPM6A, POU3F4, CEP97, ZIC2, KIF26B, NUCKS1, LRRC7, ST8SIA2, PGAP4, WASF3, STMN2, ATP1A3, PRR36, FHOD3, RGS8, TMEM132C,
PHF14, EPB41L4B, AP2B1, STK39, NYAP1, TSPAN5, ATAT1, AKAP6, PCDH10, JAM2, KIFAP3, CLVS2, UNC13A, LMX1B, TRIM9, RAB6B, SYT1, THSD7A, PSIP1, DENND2A, ST6GAL2, SOX4, PPP2R5E, RAB9B, SYT13,
KRAS, DIRAS1, SRCIN1, TMEM14A, KLHDC8A, FIBIN, PNMA8A, MN1, FAT3, NBEA, SORBS1, CACHD1, MBOAT2, MEGF10, ATCAY, ADCYAP1, NOVA2, DENND5B, SERTAD4, KLC1, CDK5R1, MEX3A, FSTL5, LMTK3, PPP1R9A
